Gene list: PMC4196925-pone.0109760.s005.xlsx-Supp Table 1 Genes In Immune mo-MLL Mod KMT2A
Species: Homo sapiens
Database: Enrichr library Rummagene transcription factors
Study: PMC4196925
Set type: gene sets mined from supplementary tables of open-access papers
Resource: https://rummagene.com/

Genes (87):
- DCAF1 (DDB1 and CUL4 associated factor 1)
- ATAD2 (ATPase family AAA domain containing 2)
- ALMS1 (ALMS1 centrosome and basal body associated protein)
- TTC3 (tetratricopeptide repeat domain 3)
- MYO9A (myosin IXA)
- ALKBH8 (alkB homolog 8, tRNA methyltransferase)
- SELENOI (selenoprotein I)
- MRTFB (myocardin related transcription factor B)
- TGFB3 (transforming growth factor beta 3)
- KIAA1328 (KIAA1328)
- PRR12 (proline rich 12)
- NOM1 (nucleolar protein with MIF4G domain 1)
- IARS1 (isoleucyl-tRNA synthetase 1)
- UTP20 (UTP20 small subunit processome component)
- MTR (5-methyltetrahydrofolate-homocysteine methyltransferase)
- FNBP4 (formin binding protein 4)
- SLC4A7 (solute carrier family 4 member 7)
- PLXNA3 (plexin A3)
- ETAA1 (ETAA1 activator of ATR kinase)
- ZBTB40 (zinc finger and BTB domain containing 40)
- RALGAPA1 (Ral GTPase activating protein catalytic subunit alpha 1)
- MDN1 (midasin AAA ATPase 1)
- FAM120C (family with sequence similarity 120 member C)
- ATR (ATR checkpoint kinase)
- RTTN (rotatin)
- NUP205 (nucleoporin 205)
- ZNHIT6 (zinc finger HIT-type containing 6)
- KMT2A (lysine methyltransferase 2A)
- HEMK1 (HemK methyltransferase 1, mitochondrial release factors N(5)-glutamine)
- ANKRD26 (ankyrin repeat domain 26)
- SLC9B2 (solute carrier family 9 member B2)
- TRRAP (transformation/transcription domain associated protein)
- VPS13A (vacuolar protein sorting 13 homolog A)
- CHIC1 (cysteine rich hydrophobic domain 1)
- BAZ1B (bromodomain adjacent to zinc finger domain 1B)
- CCDC14 (coiled-coil domain containing 14)
- PRRC2B (proline rich coiled-coil 2B)
- TCAF1 (TRPM8 channel associated factor 1)
- ANKMY1 (ankyrin repeat and MYND domain containing 1)
- BMI1 (BMI1 proto-oncogene, polycomb ring finger)
- RAD51D (RAD51 paralog D)
- INTS2 (integrator complex subunit 2)
- CASD1 (CAS1 domain sialic acid O acetyltransferase 1)
- ITPR3 (inositol 1,4,5-trisphosphate receptor type 3)
- ELK4 (ETS transcription factor ELK4)
- ZNF275 (zinc finger protein 275)
- SHPRH (SNF2 histone linker PHD RING helicase)
- SMARCAD1 (SNF2 related chromatin remodeling ATPase with DExD box 1)
- GLS2 (glutaminase 2)
- DCAF17 (DDB1 and CUL4 associated factor 17)
- EXOG (exo/endonuclease G)
- PPP3CC (protein phosphatase 3 catalytic subunit gamma)
- RAD18 (RAD18 E3 ubiquitin protein ligase)
- BDP1 (BDP1 general transcription factor IIIB subunit)
- TASOR2 (transcription activation suppressor family member 2)
- HEATR1 (HEAT repeat containing 1)
- TUBGCP6 (tubulin gamma complex component 6)
- DIS3L2 (DIS3 like 3'-5' exoribonuclease 2)
- COMMD3-BMI1 (COMMD3-BMI1 readthrough)
- NUP210 (nucleoporin 210)
- EP400 (E1A binding protein p400)
- ZNF76 (zinc finger protein 76)
- WRN (WRN RecQ like helicase)
- TMTC3 (transmembrane O-mannosyltransferase targeting cadherins 3)
- TNRC6A (trinucleotide repeat containing adaptor 6A)
- RFX7 (regulatory factor X7)
- PTCD3 (pentatricopeptide repeat domain 3)
- LRRC14 (leucine rich repeat containing 14)
- DLG1 (discs large MAGUK scaffold protein 1)
- DNAJC24 (DnaJ heat shock protein family (Hsp40) member C24)
- MTOR (mechanistic target of rapamycin kinase)
- ASCC3 (activating signal cointegrator 1 complex subunit 3)
- AARS2 (alanyl-tRNA synthetase 2, mitochondrial)
- MGA (MAX dimerization protein MGA)
- MPRIP (myosin phosphatase Rho interacting protein)
- XPO4 (exportin 4)
- FKTN (fukutin)
- ICE1 (interactor of little elongation complex ELL subunit 1)
- SLC38A1 (solute carrier family 38 member 1)
- PKD1 (polycystin 1, transient receptor potential channel interacting)
- CEP290 (centrosomal protein 290)
- GCN1 (GCN1 activator of EIF2AK4)
- LRBA (LPS responsive beige-like anchor protein)
- SACS (sacsin molecular chaperone)
- CBFA2T2 (CBFA2/RUNX1 partner transcriptional co-repressor 2)
- RUFY2 (RUN and FYVE domain containing 2)
- CHD6 (chromodomain helicase DNA binding protein 6)
